Organism: Homo sapiens
Source: Harmonizome dataset DisGeNET Gene-Disease Associations
Set type: disease
Association: gene-disease associations curated from genetic association studies
Measurement: genetic association by data aggregation from genome-wide association and other genetic association studies

Genes (10):
CREBBP, ENOSF1, GH1, IGF1, MECP2, NR3C1, RECQL4, SMARCA2, SMARCA4, SRCAP

Gene list: Fetal Hydantoin Syndrome
Link: https://www.disgenet.org/browser/0/1/0/C0265372
